neutrophil activation involved in immune response
Sus scrofa, Gene Ontology annotations

The change in morphology and behavior of a neutrophil resulting from exposure to a cytokine, chemokine, cellular ligand, or soluble factor, leading to the initiation or perpetuation of an immune response.

Identifier: GO:0002283
Parent terms: is a myeloid cell activation involved in immune response; is a neutrophil activation
Child terms with annotated genes: neutrophil degranulation (3)
Aspect: biological process
Evidence codes: IBA biological aspect of ancestor; IEA electronic annotation; ISS sequence or structural similarity

Genes annotated directly (5):
- DNASE1 (deoxyribonuclease 1): involved in, IEA; ISS PMID:29191910
- DNASE1L3 (deoxyribonuclease 1L3): involved in, IEA
- FCER1G (Fc epsilon receptor Ig): involved in, IEA
- SYK (spleen associated tyrosine kinase): involved in, IBA; IEA; ISS
- TYROBP (transmembrane immune signaling adaptor TYROBP): involved in, IEA

Further genes annotated to more specific terms (3):
STXBP3, STXBP2, VAMP7
